# ZNF239 (zinc finger protein 239)

Organism: Homo sapiens
Source: ChIP-Atlas target genes
Method: ChIP-seq peaks within 5 kb of the transcription start site, averaged over public experiments; at most 1,000 genes are listed

Genes ranked by mean peak score (1000):
LRRC8A KYAT1 TCIRG1 TGFBRAP1 ADGRG1 SP6 GAREM2 NIBAN3 ZNF595 DHRS3 SEC14L5 PHF19 ACACB HSPB8 SLC7A8 GCKR FNDC4 MTRNR2L1 CXXC5 ZNF579 ZNF768 GTPBP6 PTK2B CAPN2 ZNF662
LOC102724652 CRYAA FZD5 LRRC3 AMN ATP2B2 HEBP1 MICALL2 FRG2C RELN ASAP3 CDK19 AMD1 MTFR1 HSPG2 AXDND1 CFLAR NDUFAB1 SPATA9 RHOBTB3 GPR20 RNF217 OPLAH CLEC11A CELA3B
CELA3A DUX4 ZNF574 GRIK5 UAP1L1 SAPCD2 AGAP3 CAST KLHL29 PPEF1 PHYKPL CANT1 C3orf86P CALCOCO2 VPS4A COL23A1 PTN BLOC1S6 CNN2 SLC39A3 RPEL1 TMEM164 EXOC6B ERAP1 NPAS4
SEC24C SCAND1 COX5B LZTS1 IL33R CXCL2 CLPX TSLIG1 RBBP4 JSRP1 YTHDF1 DDC PLAAT4 CASC3 FRG2 GLT8D2 FAM193B LEP ZSCAN31 ZKSCAN3 ZNF367 TMEM126B DLG2 MTRNR2L2 MSH3
DHFR OLFM2 ZNF331 OR13J1 ST3GAL1 FDPS SH2B3 HNF1A STAT6 UBE3C PCDHGA1 ZNF221 THEMIS2 ATP5F1E GAL3ST4 RNF170 HOOK3 ZBED1 DHRSX ZG16 PROK1 DCLRE1B AP4B1 SAFB2 SAFB
IER3IP1 ZNHIT2 TM7SF2 GCHFR C15orf62 CNOT3 ACP6 WDR74 ZNF655 GTF3C6 DLG3 RHBDL2 PNMA2 DPYSL2 FCMR MAP1LC3B2 NFILZ CDC42EP1 ELMO1 GFRA4 NAGLU MMP20 STX16 STRIP1 PYCR2
USP17L22 USP17L20 UBXN8 ZBTB21 TEX19 CCDC200 AGO2 UCKL1 PTPN9 EPB41 CDC42BPA OSCP1 ZAP70 RRAGD MNX1 CYP4F11 SLC6A9 SH2D5 ELOVL6 NRL DCAF11 HTR5A MED15 AIG1 APOBEC2
ATG9B ABCB8 CD80 POLR2J3 INTU SLC36A2 LSM10 RAPGEF4 CHMP7 GBA1 STK17B LRRC57 HAUS2 TYW2 LZTR1 NPDC1 ENTPD2 HOXA13 H3C15 H3C14 H2AC19 H2AC18 MRPL40 HIRA UFD1
CDC45 ZNF280D CASP14 INAVA ZCCHC24 TXLNB YPEL3 TBX6 TCERG1 PAXBP1 CCDC124 RASGRF1 PANK4 HES5 CRTC1 C1S CARD8 NUDT19 GMPR AP2S1 SLC30A2 ALDH4A1 NUDT4 AMN1 STOML2
BDH1 SLC16A6 ARSG NCOA7 IL17D RGS6 IMP4 VMA22 MAPRE2 H4C9 H2BC11 H2AC11 HAP1 DLGAP3 GTF2H4 PRKAB1 NDUFS7 ADK NUP214 HSP90AB1 PTPN1 LEMD2 LGR6 FEM1A RGS20
RBM22 ANO10 ABHD5 SMIM23 C11orf24 UTP11 BSPRY CLPB C10orf95 TSPAN8 TNRC18 PDE4A IKBKB H2AZ2 CD48 TCAF2 TRIM54 MARCHF2 PAFAH2 CCNA2 LINGO1 GPR137 ZNF790 SLC35G4 MME
HDGF CDON RIN3 OTX1 WASHC2C CDK5RAP2 WNT7B SLC30A5 MAN2B2 CXXC1 ZBTB45 CAV2 AHCYL2 TMEM14B TRMT2A RANBP1 DDX23 SPAAR TLCD5 PGLYRP4 TOP3B SAMD8 SPSB1 TYW1B TMEM141
ECE1 TPGS1 GALR1 CALCOCO1 AUNIP TNFRSF1B CCDC174 TRIM67 DPP9 UBE2F P2RX6 TMIGD3 ADORA3 MRPL17 ZNF829 ZNF568 PPIL2 NME1-NME2 NME1 HEMK2 DSTYK SERPIND1 GNAQ ZNF383 UBA5
ZNF529 MAN2C1 TOR1AIP2 TOR1AIP1 SLC2A12 RNF187 CD300A TTI2 SMCO1 MAD2L1BP DYNC2I2 DIMT1 ZNF165 WASF2 USP46 USP31 KCNK9 SELENOH HDHD3 RBBP5 RAB23 PRAME TMEM107 ZFYVE1 SEPTIN5
GP1BB EIF2D ADNP2 SIRT4 IBA57 FSCN2 SPG11 FAM89A WSCD1 CPLX2 SSBP1 NTN5 LRRC61 CYP2R1 C1orf159 PPFIA4 ZNF565 ZNF146 TMEM120A FAF2 TRIP4 TEKT2 POMK ADPRS SLAMF1
C18orf21 SYF2 PRRG2 NOSIP MACC1 SUMO2 MMACHC CCDC163 ZNF260 SLC4A1 SNAP29 PI4KA C12orf43 TSFM OR8G2P LOC102723360 PRPSAP1 CHMP4B TFPT PRPF31 ZCCHC7 UBE2QL1 MDGA1 SLC25A6 SERINC5
MATN1 RNF44 PRR13 CDHR2 THAP7 MAPRE3 HNRNPH1 OPRL1 CCL26 ABT1 COL6A1 PHF12 SLC5A5 CDRT4 ARFGEF2 CATSPERG SEC14L3 ZNF484 ZDHHC2 TRUB2 ST3GAL2 EXOC3L4 COQ4 ERMN BRWD1
PRKAR1A PLEC PARP10 ERVH48-1 ELOF1 STX18 OPA1 AURKAIP1 NKIRAS2 CYB5R4 LIN28A ARSA C1orf174 NR1H3 FAM24A ARID4A ACP2 SF3A3 ZNF527 SPRING1 RNFT2 GOLGA6L4 CTPS1 ZNF382 NFYC
LEPROTL1 ZNF850 SQSTM1 TMEM248 SUMO3 CMBL SZRD1 KDM5A FUT8 CHRM1 CCDC77 BRD7 TRMO NOP16 NKX1-1 LRRC59 HIGD2A GTPBP2 ZNF71 RAG2 IFTAP BANP TRIM58 DYNLT4 RAB7B
PCBP1 CYP21A2 BTBD19 CDK5RAP1 STAP2 PPP1R12B MPND FBXL19 SMG7 NSMAF HIC2 ACTN2 STK40 PTBP1 GAGE2C GAGE2B GAGE2A CSK COX16 TLE3 PTPRU ZNF554 DDX3X UBE2L3 PRCC
LAMP1 CRKL RSPH4A ZBTB14 GCNT2 PEX14 DFFA WTAP SOD2 ABCA3 ZFP30 TES MICA ACSL1 IL22RA2 TMEM191B NFE2 DGCR8 ZFPM1 RTL10 RALGDS GNB1L CCDC116 FAM240A VPS29
UTP3 SERPINA12 RAD9B DRC11L DNAJB12 PLK5 TMEM242 RPL5 C3 MTF2 BMS1 LHX3 TXLNA DHRS4L1 UBE2I HIKESHI SLX4IP MKKS NECTIN2 CDH23 NOS3 BOD1 BAG6 APOM VARS1
MFSD12 LYPD5 ZNF280A PTPRF NDUFS3 KBTBD4 PPM1F PLK3 CSDE1 XPO5 SKIC2 POLH NELFE FRA10AC1 ATP5MC2 ZNF74 UCP3 UBR2 CCDC187 C14orf39 SH3BP4 SNAP47 RPS20 POGK MTRNR2L8
BLTP2 JMJD4 SCRIB ZNF566 TMCC2 MAP3K10 NRCAM NAPEPLD CRPPA PWWP2B TTC4 SLC22A7 NRSN2 SLC6A19 MOB1B USP30 RPS7 ITPK1 NUP205 ZNF233 SNRPE MTIF2 WIPF1 SPDYE14 SPDYE10
LOC100130520 IFRD2 CD300H SLC35E2A MAGI2 KCNH2 ATL3 ZNF292 HAGH FAHD1 PCBP3 KAT5 DNAJB2 TOR1A THRAP3 MRTO4 EMC1 CPPED1 NUP188 DOLK GRAMD2A DRC7 HEXA GPX3 NHLH1
LRFN3 ILF3 GABARAPL2 BAX MVK MAN2A2 KLHL20 MALSU1 ZSCAN22 RBSN BIRC2 TSEN15 PDAP1 DEF6 BUD31 SMG8 PLA2G7 GTF2IRD1 FOXS1 DMAP1 XKR7 TNFSF9 TMEM98 SELL LRTM2
GAGE10 TSSC4 CWC22 RPL37 ATP12A RTN4 CZIB SLC25A45 QRFP FRMD8 CD99 ZNF593 DNAL4 C1orf232 ZNF773 RPH3A MRPL21 IGHMBP2 MIMS2 CCZ1B BBLN RTP5 CHEK1 TBL3 SLMAP
SLC33A1 RTTN RAB42 ZBTB35 HAX1 SLC35E2B KCND3 EIF3F SYNCRIP COPB2 VDAC2 RUNX1 PRRT4 NTPCR JPH2 BCL10 MYO3A KCTD5 HEXIM1 USP17L5 USP17L30 USP17L29 USP17L28 USP17L27 USP17L26
USP17L25 USP17L24 CIMAP1D KAT7 DHX8 SLX9 TOMM22 SYNJ2 SCNM1 LYSMD1 CACHD1 ASGR2 NBPF1 JRK NTNG2 ESPNL C20orf202 PCSK1N TM7SF3 TCEA2 MED21 PXK MCM3 SMAP2 PRDX6
CADM4 MRPS15 MED23 IDS RBL2 LRRC37A3 GGH C1orf105 BCL11B ACSS1 SPNS1 SLC24A1 POLM INTS14 BCL9 NOP14 MAPK1 KLHL12 GRK4 PTK6 MTFR1L SURF4 SMDT1 PAF1 NUDCD1
NDUFAF1 EPB41L3 ODAD2 PPP6R2 PERP FZD8 C1orf21 SPACA6 PSMD3 PLD3 TSLIG3B DHRS7 C19orf47 BCAR1 WASHC2A SRCAP RNASE8 LOC730183 UNK TMED1 PRKCSH ODAD3 SRRM2 SOX8 RNF130
NME3 MRPS34 LMF1 EME2 ATP5F1B ARHGAP28 HPCA DNAJB4 SRFBP1 PLPPR2 IPO13 IGDCC4 HOXB13 H3-3B DGCR2 C2CD2 ZER1 ZCCHC4 STK25 CIC C6orf89 C10orf120 PEX3 NEUROD4 ARHGEF5
ADAT2 ADARB1 TRDMT1 ST3GAL5 CHD4 SAMD9L NCBP3 GAGE7 GAGE6 GAGE5 GAGE4 GAGE12I GAGE12G GAGE12F GAGE12E GAGE12D GAGE12C GAGE12B DDAH1 CCN1 CA11 IFT56 SAR1B PDS5A OBSL1
INHA EEF2K CALR3 C19orf44 RAD52 PIGZ ITGB3BP EGFLAM EFCAB7 SRRM3 GLDN EPS15L1 NUF2 NDUFA2 NCDN KIAA0319L IK CMIP UQCC4 IQSEC3 CNOT10 SUPV3L1 SEMA6D PLEKHF2 DHX40
SCMH1 CIAO3 SH3BGRL2 ORMDL3 MCOLN1 GPR39 FADS3 IQSEC2 IFNAR1 HLTF SLC17A7 NOXO1 GFER BTN3A2 BICC1 RAB7A NOTCH2NLC MFAP3L FBXW4 WDR46 SFT2D2 PKN1 PIGQ PFDN6 NHLRC4
LY86 CIZ1 C1QTNF7 SELENOT RAP1GDS1 NUDCD3 NMNAT1 LZIC KLF1 IMPACT GCDH RAB5IF GABPB2 BBC3 VTN SARM1 RPS19 RPP25 IL1R1 ZNF3 STING1 RRP1B PTP4A2 MRPL3 HSF2BP
ESCO1 CDC73 SPEF2 SDF4 RABGAP1L GNB2 CDC6 B3GALT6 RHOT2 PPARGC1A MRPL44 HMBS ETS2 CEP20 WSB1 RTBDN RAC1 PRSS8 PPY TSNAXIP1 TSC2 SLC3A2 RANBP10 NTHL1 GTF2H2C_2
GTF2H2C GTF2H2 ZMPSTE24 NHLRC2 DCLRE1A CAB39 ZC3HC1 TGIF1 SYBU PCNX2 NOTCH2 IRX3 IGSF21 FNBP4 FCHSD2 DRC8 CCDC88A CCDC59 ANKRD33 PRR14 LSR FBRS CWC25 ZNF546 ZNF239
SIRT2 SEC11A PPP1R15A PLEKHA4 NFKBIB KCNH7 GRB10 CBFB ATXN7L2 ASB6 TMEM101 SLC25A39 AGPAT1 LRRFIP2 GAGE12J FDXR ENDOD1 PHB1 KDM5B CENPS-CORT CENPS BCAS4 ZNF471 TTYH1 TTC31
TMEM185B SPMIP8 MELTF HLCS GTF3C3 CCDC142 TNFAIP8 SNX17 SDC3 NR3C1 FUS EIF2B4 CCNI PTPN2 KRTAP21-2 C19orf53 USPL1 HMGB1 GOSR1 ZNF571 ZNF540 STON2 SET NUP107 MAZ
